Gene list: Condensed Chromosome (GO:0000793)
Species: Homo sapiens
Database: Enrichr library GO Cellular Component 2026
Set type: genes annotated to a Gene Ontology cellular component
Resource: http://www.geneontology.org/

Genes (66):
- HMGB2 (high mobility group box 2)
- ESRRB (estrogen related receptor beta)
- BANF2 (BANF family member 2)
- SMC6 (structural maintenance of chromosomes 6)
- RIF1 (replication timing regulatory factor 1)
- NCAPG (non-SMC condensin I complex subunit G)
- CHMP1A (charged multivesicular body protein 1A)
- CBX3 (chromobox 3)
- CENPC (centromere protein C)
- NSMCE2 (NSE2 SUMO ligase component of SMC5/6 complex)
- SYCP1 (synaptonemal complex protein 1)
- NCAPD3 (non-SMC condensin II complex subunit D3)
- BANF1 (barrier to autointegration nuclear assembly factor 1)
- SETMAR (SET and mariner transposase domain methyltransferase)
- SUV39H1 (SUV39H1 histone lysine methyltransferase)
- P3H4 (prolyl 3-hydroxylase family member 4 (inactive))
- NCAPD2 (non-SMC condensin I complex subunit D2)
- SYCE1 (synaptonemal complex central element protein 1)
- RGS12 (regulator of G protein signaling 12)
- MEI4 (meiotic double-stranded break formation protein 4)
- NSMCE4A (NSE4A component of SMC5/6 complex)
- SGO1 (shugoshin 1)
- IHO1 (interactor of HORMAD1 1)
- HMGB1 (high mobility group box 1)
- DMC1 (DNA meiotic recombinase 1)
- AURKC (aurora kinase C)
- RAD50 (RAD50 double strand break repair protein)
- CTCF (CCCTC-binding factor)
- L3MBTL1 (L3MBTL histone methyl-lysine binding protein 1)
- CHEK1 (checkpoint kinase 1)
- NSMCE1 (NSE1 component of SMC5/6 complex)
- MKI67 (marker of proliferation Ki-67)
- REC114 (REC114 meiotic recombination protein)
- XRCC4 (X-ray repair cross complementing 4)
- FANCD2 (FA complementation group D2)
- RAD51 (RAD51 recombinase)
- BRD4 (bromodomain containing 4)
- SMC1A (structural maintenance of chromosomes 1A)
- TEX12 (testis expressed 12)
- AURKB (aurora kinase B)
- SMARCA5 (SNF2 related chromatin remodeling ATPase 5)
- EID3 (EP300 interacting inhibitor of differentiation 3)
- SMC2 (structural maintenance of chromosomes 2)
- CENPE (centromere protein E)
- CHAMP1 (chromosome alignment maintaining phosphoprotein 1)
- SYCP2L (synaptonemal complex protein 2 like)
- CDCA2 (cell division cycle associated 2)
- LRPPRC (leucine rich pentatricopeptide repeat containing)
- CENPA (centromere protein A)
- NSMCE3 (NSE3 component of SMC5/6 complex)
- TTN (titin)
- RCC1 (regulator of chromosome condensation 1)
- SMC5 (structural maintenance of chromosomes 5)
- TUBG1 (tubulin gamma 1)
- MEIKIN (meiotic kinetochore factor)
- SYCP2 (synaptonemal complex protein 2)
- RRS1 (regulator of ribosome synthesis 1)
- SYCE3 (synaptonemal complex central element protein 3)
- SYCP3 (synaptonemal complex protein 3)
- NOL6 (nucleolar protein 6)
- SYCE2 (synaptonemal complex central element protein 2)
- PSMC3IP (PSMC3 interacting protein)
- NIFK (nucleolar protein interacting with the FHA domain of MKI67)
- KIFAP3 (kinesin associated protein 3)
- SHOC1 (shortage in chiasmata 1)
- LIG4 (DNA ligase 4)
